Organism: Homo sapiens
Source: ChEA3, ARCHS4 co-expression library
Content: the 300 genes whose expression follows the factor's most closely across public RNA-seq samples

Co-expressed genes (300):
ZBTB7B, ARAP1, EHBP1L1, NADK, VASP, NFAM1, LRP10, SPI1, ZDHHC18, EFHD2, SBNO2, ARRB2, MYO1F, NCF2, ABTB1, GRK2, RARA, HCK, NBEAL2, GNAI2, WDTC1, WAS, GNB2, GMIP, TNFRSF10C,
OGFR, CXCR1, LRRC25, FMNL1, CEACAM3, STAT6, ADGRE3, FGR, LILRB3, PPP1R9B, SECTM1, CXCR2, XPO6, CFP, GLT1D1, MARK2, SH3BP1, PRKACA, DYSF, MAP3K11, TNFRSF1A, TCIRG1, MBOAT7, R3HDM4, ZNF865,
MAP3K3, ITGB2, PBX2, LFNG, FRAT1, ZYX, FPR1, SLC12A9, ADAM8, CTDSP1, FBRS, PRKCD, ATG16L2, RASGRP4, PPP1R18, CYTH4, SIRPB1, IMPDH1, MED25, TLR8, ELF4, OSCAR, C5AR1, MNDA, GRINA,
FAM157A, ARHGAP27, FRAT2, STK40, TFE3, FPR2, SH3BP5L, PLEKHO2, MMP25, P2RY13, ALOX5, DNM2, LILRB2, PREX1, TRIM25, ADGRG3, CTSS, SLC6A6, NCF1C, ADGRE5, DOK3, PHOSPHO1, CHST15, SIRPB2, PXN,
IL6R, LSP1, HK3, ICAM3, CSK, PLCB2, SLC45A4, SMAP2, UPF1, ULK1, ITPK1, IL17RA, SIGLEC5, ZNF467, RAB43, MSRB1, AKT1, YPEL3, TYK2, SIRPA, NCF4, GRK6, NCF1, PILRA, AP5B1,
PTAFR, NCF1B, HLA-B, IGF2R, GPSM3, FCN1, ARHGAP30, CEBPB, ANXA11, FCGR3B, CIC, PHC2, NUCB1, CSF3R, ESRRA, CSNK1G2, PPP1R12C, RIN3, SHKBP1, ABCA7, FLOT2, VNN2, PNPLA6, HLA-C, MYO9B,
KLF13, TGFB1, RPS6KA1, TNFRSF1B, MKNK2, ZNF710, RAPGEF1, SUN2, MOB3A, LILRA6, LILRA1, MINK1, HRH2, TLN1, SH3BP2, PLBD1, CORO1A, DPEP2, ITGAX, MXD1, LILRA2, ARHGAP45, SIPA1, IQSEC1, RASSF2,
UNC93B1, PLXNB2, NLRC4, TMEM259, INPPL1, TXNIP, ANAPC2, LASP1, FCGR3A, AKNA, DNAJC5, PGAP6, ZDHHC7, HLA-A, ARHGEF1, RAB35, OXER1, SSH3, ISY1-RAB43, MAN2B1, UBXN6, FGD3, GAA, GRN, FOXO4,
RGL2, FKBP8, ATXN7L3, PITPNM1, PACS1, TFEB, SLC2A4RG, MPEG1, PCNX3, ARHGEF11, FURIN, TAOK2, WDR81, AQP9, JAML, TLR4, FFAR2, MCL1, APH1A, ERGIC1, SLC25A39, LRCH4, CYBA, SIGLEC14, RPS6KA4,
TNRC18, PROK2, ACSL1, DHX34, CYP4F3, TMEM164, PPP6R1, RAB1B, PARP10, FLII, CCDC88B, CCR3, PNPLA2, CCR1, THEMIS2, LYN, CTDNEP1, RGS14, PSD4, C1RL, MBD6, RAB5C, TYMP, EVI2B, HCG27,
ABHD17A, LITAF, MGAT1, DENND3, STK10, ARHGAP4, LIMK2, TYROBP, SLC43A2, CENPB, ARHGEF18, TKT, SMARCD2, FAM120A, NPEPL1, DGCR2, TRIM8, FAM53B, PTPN6, EML3, BAG6, SP1, TNK2, FCGRT, STK11,
IFITM2, SH3GLB2, CD300LB, SEC14L1, CANT1, SIGLEC9, PSAP, SAP25, S100A9, FGL2, PLEKHM2, CHMP4B, CPPED1, ZNF787, BCL9L, PKN1, ITGAM, LGALS9, PYGL, STXBP2, GAK, DCAF15, HLA-E, FAM78A, ERF

Transcription factor: RXRA (retinoid X receptor alpha)
